GO term: protein adenylylhydrolase activity
Species: Danio rerio
Database: Gene Ontology annotations
Description: Catalysis of the reaction: adenylyl-protein+ H2O = adenylate + protein; mediates the removal of an adenylyl (adenosine 5'-monophosphate; AMP group) from specific residues of target proteins.
Identifier: GO:0044603
Synonyms: protein deAMPylase activity; protein deAMPylation activity
Parent terms: is a phosphoric diester hydrolase activity; is a catalytic activity, acting on a protein
Aspect: molecular function
Evidence codes: IBA biological aspect of ancestor; IEA electronic annotation

Genes annotated directly (1):
- ficd (FIC domain protein adenylyltransferase): enables, IBA; IEA
